Organism: Homo sapiens
Source: Orphanet rare diseases and associated genes

Associated genes (1):
- TRPV4 (transient receptor potential cation channel subfamily V member 4): disease-causing germline mutation(s), PMID:24830047

Disease: Spondylometaphyseal dysplasia, Kozlowski type
Spondylometaphyseal dysplasia, Kozlowski type is characterized by short stature (short-trunk dwarfism), scoliosis, metaphyseal abnormalities in the femur (prominent in the femoral neck and trochanteric area), coxa vara and generalized platyspondyly.
Identifier: ORPHA:93314
Parent terms: is a Spondylometaphyseal dysplasia; is a TRPV4-related bone disorder
